Organism: Homo sapiens
Source: Human Phenotype Ontology gene annotations

Genes with this phenotype in their diseases (22):
- ALG12 (ALG12 alpha-1,6-mannosyltransferase): ALG12-congenital disorder of glycosylation (OMIM:607143)
- ARSL (arylsulfatase L): Brachytelephalangic chondrodysplasia punctata (ORPHA:79345, occasional)
- COG1 (component of oligomeric golgi complex 1): COG1-congenital disorder of glycosylation (OMIM:611209, 1/2); COG1-CDG (ORPHA:263508, frequent)
- CSGALNACT1 (chondroitin sulfate N-acetylgalactosaminyltransferase 1): skeletal dysplasia, mild, with joint laxity and advanced bone age (OMIM:618870, 2/3)
- DMRT2 (doublesex and mab-3 related transcription factor 2): spondylocostal dysostosis 7 (OMIM:621523, 1/1)
- FOXF1 (forkhead box F1): alveolar capillary dysplasia with misalignment of pulmonary veins (OMIM:265380, 2/37)
- HAAO (3-hydroxyanthranilate 3,4-dioxygenase): vertebral, cardiac, renal, and limb defects syndrome 1 (OMIM:617660, 1/2)
- IPO8 (importin 8): VISS syndrome (OMIM:619472, 1/7)
- KDM6A (lysine demethylase 6A): Kabuki syndrome (ORPHA:2322, very frequent); Kabuki syndrome 1 (OMIM:147920, 1/1)
- KMT2D (lysine methyltransferase 2D): Kabuki syndrome (ORPHA:2322, very frequent); Kabuki syndrome 1 (OMIM:147920, 1/1)
- LAMA5 (laminin subunit alpha 5): bent bone dysplasia syndrome 2 (OMIM:620076, 1/3)
- MBTPS2 (membrane bound transcription factor peptidase, site 2): IFAP syndrome 1, with or without BRESHECK syndrome (OMIM:308205, 2/13)
- NKX3-2 (NK3 homeobox 2): spondylo-megaepiphyseal-metaphyseal dysplasia (OMIM:613330, 3/3)
- OTUD5 (OTU deubiquitinase 5): multiple congenital anomalies-neurodevelopmental syndrome, X-linked (OMIM:301056, 3/10)
- RIPPLY2 (ripply transcriptional repressor 2): spondylocostal dysostosis 6, autosomal recessive (OMIM:616566, 1/2)
- SC5D (sterol-C5-desaturase): lathosterolosis (OMIM:607330, 1/1)
- SIX6 (SIX homeobox 6): anophthalmia/microphthalmia-esophageal atresia syndrome (OMIM:206900)
- SOX2 (SRY-box transcription factor 2): anophthalmia/microphthalmia-esophageal atresia syndrome (OMIM:206900)
- SOX5 (SRY-box transcription factor 5): Developmental and speech delay due to SOX5 deficiency (ORPHA:313892, occasional)
- STAG2 (STAG2 cohesin complex component): Holoprosencephaly 13, X-linked (OMIM:301043, 1/12)
- TBX6 (T-box transcription factor 6): spondylocostal dysostosis 5 (OMIM:122600, 5/23)
- WBP11 (WW domain binding protein 11): vertebral, cardiac, tracheoesophageal, renal, and limb defects (OMIM:619227, 3/6)

Genes in whose patients this phenotype was looked for and not seen (1):
- WDR83OS (WD repeat domain 83 opposite strand): neurodevelopmental disorder with variable familial hypercholanemia (OMIM:621016, 0/3)

Phenotype: Butterfly vertebrae
A butterfly vertebra (sagittal cleft vertebra or anterior rachischisis) is a sagittal defect in the vertebral body caused by failure of fusion of the two lateral chondrification centers during embryogenesis. The name is based on the appearance of the two hemivertebrae emerging as butterfly wings from the central cleft on x-ray.
Identifier: HP:0003316
Synonyms: Anterior rachischisis; Sagittal clefting of vertebrae
Parent terms: is a Vertebral clefting
